Organism: Homo sapiens
Source: miEAA, GO Annotations indirect mature

microRNAs (168):
hsa-miR-3925-5p, hsa-miR-708-5p, hsa-miR-520b-3p, hsa-miR-1260a, hsa-miR-1229-5p, hsa-miR-296-3p, hsa-miR-569, hsa-miR-125b-5p, hsa-miR-186-3p, hsa-miR-4669, hsa-miR-1260b, hsa-miR-302a-3p, hsa-miR-4696, hsa-miR-6809-5p, hsa-miR-1303, hsa-miR-188-3p, hsa-miR-365a-5p, hsa-miR-1225-5p, hsa-miR-4434, hsa-miR-548d-5p, hsa-miR-302b-3p, hsa-miR-548bb-5p, hsa-miR-548b-5p, hsa-miR-548ae-5p, hsa-miR-548ad-5p,
hsa-miR-8085, hsa-miR-555, hsa-miR-511-3p, hsa-miR-339-5p, hsa-miR-520a-3p, hsa-miR-4301, hsa-miR-507, hsa-miR-520c-3p, hsa-miR-4795-5p, hsa-miR-3156-3p, hsa-miR-193b-3p, hsa-miR-548au-5p, hsa-miR-31-5p, hsa-miR-302e, hsa-miR-4733-5p, hsa-miR-1247-3p, hsa-miR-190a-3p, hsa-miR-130b-3p, hsa-miR-577, hsa-miR-548ak, hsa-miR-2681-5p, hsa-miR-1277-5p, hsa-miR-9-5p, hsa-miR-3139, hsa-miR-4451,
hsa-miR-4295, hsa-miR-1253, hsa-miR-548am-5p, hsa-miR-410-3p, hsa-miR-557, hsa-miR-548h-5p, hsa-miR-1233-5p, hsa-miR-372-3p, hsa-miR-4687-5p, hsa-miR-548o-5p, hsa-miR-19a-5p, hsa-miR-424-5p, hsa-miR-129-1-3p, hsa-miR-6505-3p, hsa-miR-5703, hsa-miR-324-5p, hsa-miR-8485, hsa-miR-521, hsa-miR-6878-5p, hsa-miR-4797-5p, hsa-miR-21-5p, hsa-miR-548ar-5p, hsa-miR-520e-3p, hsa-miR-7851-3p, hsa-miR-7-5p,
hsa-miR-301b-3p, hsa-miR-484, hsa-miR-548y, hsa-miR-4799-5p, hsa-miR-302d-3p, hsa-miR-3123, hsa-miR-19b-1-5p, hsa-miR-3680-3p, hsa-miR-5587-3p, hsa-miR-4536-5p, hsa-miR-548i, hsa-miR-548aq-5p, hsa-miR-6778-5p, hsa-let-7g-3p, hsa-miR-548j-5p, hsa-miR-28-5p, hsa-miR-34a-5p, hsa-miR-365b-5p, hsa-miR-548a-5p, hsa-miR-519a-3p, hsa-miR-4789-3p, hsa-miR-5011-5p, hsa-miR-548as-5p, hsa-miR-1225-3p, hsa-let-7a-5p,
hsa-miR-874-3p, hsa-miR-6826-5p, hsa-miR-619-3p, hsa-miR-6845-3p, hsa-miR-30c-2-3p, hsa-miR-548ay-5p, hsa-miR-379-5p, hsa-miR-216b-5p, hsa-miR-617, hsa-miR-548ap-5p, hsa-miR-375-3p, hsa-miR-1301-3p, hsa-miR-6731-5p, hsa-miR-520d-3p, hsa-miR-4257, hsa-miR-6788-5p, hsa-miR-302c-3p, hsa-miR-3128, hsa-miR-4328, hsa-miR-221-5p, hsa-miR-454-3p, hsa-miR-130a-3p, hsa-miR-373-3p, hsa-miR-335-5p, hsa-miR-3189-3p,
hsa-miR-4516, hsa-miR-450b-5p, hsa-miR-30b-5p, hsa-miR-8073, hsa-miR-519c-3p, hsa-miR-3657, hsa-miR-3529-5p, hsa-miR-129-2-3p, hsa-miR-223-3p, hsa-miR-30c-1-3p, hsa-miR-128-3p, hsa-miR-6779-3p, hsa-miR-3163, hsa-let-7a-2-3p, hsa-miR-548w, hsa-miR-6749-3p, hsa-miR-7113-3p, hsa-miR-19b-2-5p, hsa-miR-4775, hsa-miR-3666, hsa-miR-6077, hsa-miR-93-3p, hsa-miR-548ab, hsa-miR-574-5p, hsa-miR-519b-3p,
hsa-miR-501-5p, hsa-miR-4650-3p, hsa-miR-6083, hsa-miR-6770-5p, hsa-miR-301a-3p, hsa-miR-155-5p, hsa-miR-548c-5p, hsa-miR-3977, hsa-miR-6867-5p, hsa-miR-4670-3p, hsa-miR-4475, hsa-miR-559, hsa-miR-6090, hsa-miR-615-3p, hsa-miR-3177-5p, hsa-miR-580-3p, hsa-miR-149-5p, hsa-miR-6079

microRNA set: negative regulation of adipose tissue development (GO:1904178)
